Organism: Mus musculus
Source: Gene Ontology annotations
Aspect: molecular function
Evidence codes: IBA biological aspect of ancestor; IEA electronic annotation; ISO sequence orthology

Genes annotated directly (5):
- Fgf8: enables, IBA; ISO
- Fgf10: enables, IBA; IEA; ISO
- Fgf7: enables, IBA; ISO
- Fgf18: enables, IBA; IEA; ISO
- Fgf17: enables, IBA; ISO

GO term: type 2 fibroblast growth factor receptor binding
Binding to a type 2 fibroblast growth factor receptor (FGFR2).
Identifier: GO:0005111
Synonyms: FGFR2 binding; heartless binding
Parent terms: is a fibroblast growth factor receptor binding
